Organism: Macaca mulatta
Source: Gene Ontology annotations
Aspect: biological process
Evidence codes: IEA electronic annotation

Genes annotated directly (1):
- CD274 (CD274 molecule): involved in, IEA

Further genes annotated to more specific terms (44):
THBS1, A0A1I7Q488, ARG2, FXR1, NFKBIL1, IGF1, NLRC3, CHRNA7, IRAK3, RARA, ELF4, ARRB2, ADIPOQ, ILRUN, SLAMF1, ZC3H12A, NR1H4, IL27RA, LBP, TLR4, CLEC4A, TREM2, CD33, TNFAIP3, PTPN6,
HAVCR2, TLR6, GSTP1, ORM1, BPI, VSIR, DEFB114, CIDEA, CX3CL1, AKAP8, C5AR2, IL10, CACTIN, SYT11, GAS6, PTPN22, GHSR, LILRB1, IL37

GO term: negative regulation of tumor necrosis factor superfamily cytokine production
Any process that stops, prevents or reduces the frequency, rate or extent of tumor necrosis factor superfamily cytokine production.
Identifier: GO:1903556
Synonyms: down regulation of TNFSF cytokine production; down regulation of tumor necrosis factor superfamily cytokine production; down-regulation of TNFSF cytokine production; down-regulation of tumor necrosis factor superfamily cytokine production; downregulation of TNFSF cytokine production; downregulation of tumor necrosis factor superfamily cytokine production
Parent terms: is a negative regulation of cytokine production; is a regulation of tumor necrosis factor superfamily cytokine production
Regulates: negatively regulates tumor necrosis factor superfamily cytokine production
Child terms with annotated genes: negative regulation of tumor necrosis factor production (44)
